transcription elongation-coupled chromatin remodeling
Nakaseomyces glabratus CBS 138, Gene Ontology annotations

A chromatin remodeling process that reestablishes the chromatin structure following the passage of RNA polymerase II during transcription elongation, thus preventing cryptic transcription initiation.

Identifier: GO:0140673
Synonyms: co-transcriptional chromatin reassembly; euchromatin maintenance during transcription elongation; maintenance of chromatin integrity during transcription elongation by RNAPII; maintenance of transcriptionally active chromatin during transcription elongation; transcription elongation coupled chromatin remodeling; transcriptional elongation-coupled chromatin remodeling
Parent terms: is a chromatin remodeling; part of transcription elongation by RNA polymerase II
Aspect: biological process
Evidence codes: IEA electronic annotation

Genes annotated directly (3):
- CAGL0H04697g: acts upstream of or within, IEA
- CAGL0L04774g: acts upstream of or within, IEA
- CAGL0K04543g: acts upstream of or within, IEA
